Organism: Escherichia coli K-12
Source: Gene Ontology annotations
Aspect: molecular function
Evidence codes: IEA electronic annotation

Genes annotated directly (1):
- eutH (putative ethanolamine permease EutH): enables, IEA

GO term: ethanolamine transmembrane transporter activity
Enables the transfer of ethanolamine from one side of a membrane to the other. Ethanolamine (2-aminoethanol, monoethanolamine) is an amino alcohol that occurs widely in living organisms as a constituent of certain types of phospholipids, such as phosphatidylethanolamine.
Identifier: GO:0034228
Synonyms: 2-aminoethanol transmembrane transporter activity; ethanolamine permease activity; monoethanolamine transmembrane transporter activity
Parent terms: is a amine transmembrane transporter activity; is a alcohol transmembrane transporter activity
